Spindle cell rhabdomyosarcoma
Homo sapiens, DisGeNET, all sources

UMLS: C1266134
Class: Neoplastic Process

Score below 0.1, mostly text-mined (9):
MYOD1, NCOA2, FUS, VGLL2, NTRK1, SRF, TFCP2, TPM3, CITED2
